protein hydroxylation
Homo sapiens, Harmonizome dataset GO Biological Process Annotations 2025

The addition of a hydroxy group to a protein amino acid. (Gene Ontology, GO_0018126)

Link: http://amigo.geneontology.org/amigo/term/GO:0018126
Set type: biological process
Association: gene-biological process associations from curated gene annotations
Measurement: association by literature curation

Genes (13):
EGLN3, JMJD4, JMJD7, OGFOD1, P3H1, P3H2, P3H3, P3H4, PLOD1, PLOD2, PLOD3, VIPAS39, VPS33B
